# POU4F3 (POU class 4 homeobox 3)

Organism: Homo sapiens
Source: ChEA3 tissue library, other lower GI
Content: genes co-expressed with the factor in samples of this tissue

Co-expressed genes (300):
RP11-14C10.2, CA15P2, RP11-813P10.2, GALR3, RP11-712B9.5, RP11-439E19.6, FTH1P20, RPL7P46, RP11-544A12.5, SUMO2P10, CTD-2017C7.3, TRBV28, ZNF75BP, AC002056.3, EIF3IP1, RPS26P47, HNRNPA1P50, AC005086.3, NACAP8, AC004840.8, CTD-2008P7.5, RPL21P11, TIMM8AP1, MIA-RAB4B, LOXHD1,
RP11-529F4.1, RP11-340I6.6, RPS7P7, RP11-715J22.1, RBPJL, CNOT6LP1, MTCO3P11, RP11-112N19.1, DMRTC2, ILF2P1, RP11-538P18.1, LLNLR-304A6.2, RPL3P10, RPS13P2, UBE2CP3, RP11-388M20.7, ACRV1, FAM241B, RP1-47A17.1, AC118758.1, PLEKHN1, EIF4A1P13, GOLGA6L3P, RP1-99E18.2, GPX1P1,
UPF3AP3, CA15P1, RP11-570G20.1, KRT18P9, HS3ST4, AC009133.23, HNRNPA1P15, OR1J2, RPS20P14, IL23A, FAR2P3, MED28P8, CCL23, C10orf67, AC008132.14, RNASE7, AC009237.11, RP11-58E21.1, RGS20, RPSAP11, RPS14P8, GGTA2P, ANGPTL7, GPX3, PRB1,
NPAS1, AC007016.3, ASZ1, FABP3, MOG, PMEL, RP11-49K24.5, CYP7A1, RPL13AP23, RP11-43P5.1, SHISAL2B, SLC4A11, PERM1, UNGP1, TOP3BP1, GAPDHP40, CRHR2, CLDN9, AC005822.1, ZHX1-C8orf76, CTD-2554C21.1, SLC36A3, NUCLEOLINP1, RP11-83A24.1, RP11-203F10.6,
PLD6, GTF2IRD1P1, RBP4, NBPF25P, GAPDHP38, RP4-673D20.3, GAPDHP1, CDC27P1, SAP25, KANK3, ZBTB12, RPS15AP11, ASB15, POLR3GP1, DEFB4B, ENO4, HOXD1, FOXB1, CLLU1, RP11-44M6.3, BUD13P1, CTD-2021A8.3, RP11-274E7.2, RP11-820K3.3, RP11-1217F2.1,
CHMP4BP1, FCN3, KRT18P52, CYB561D1, CIROZ, RP11-270M14.1, ABC13-47488600E17.1, TMEM255B, GPR173, AMDHD1, RP11-571F15.3, LGMNP1, CYS1, CELF5, UQCRHP4, RP11-419L20.2, CTD-2135J3.4, AMHR2, A4GALT, RPUSD4, RCVRN, NLRP11, MTCO3P12, KRT18P26, MEOX1,
VEGFD, RP11-567M21.3, AMER3, NPAP1P3, PYCR2, HSD17B1, RPL34P1, HOMEZ, DAND5, SYT12, IRGM, FHL5, SLC25A21, FZD9, AC005086.1, RP11-597G23.1, IPO4, HLA-W, MYEOV, LGI1, RP11-730A19.7, SRP54-AS1, AC006509.7, PSORS1C1, PPIL6,
LAGE3P1, ECSCR, RTBDN, TOMM20L, SLC36A2, RINL, ADGRF2P, OR51E2, GRB7, ARHGEF34P, ZBTB47, GGTLC5P, SRRM5, SERPINA6, NPIPB11, SLCO4A1, RP11-473P24.2, AP005901.1, THBD, RP1-199J3.5, GABRA1, RPL30P11, HSP90AA4P, MYL10, RPS2P6,
TLR6, RP5-994D16.12, MT1L, ABHD15, SLC2A6, DMTN, RSKR, LCN6, DCLRE1B, NLGN4Y, RP11-231C14.4, TMEM239, MAP1LC3C, ZNF768, ZNF785, UCP3, GPR26, WDR93, MED15P9, CTD-2651B20.5, ABI3, CCDC27, RPGRIP1, RPS3AP24, AC016894.1,
TMEM92, RPL37P23, INHBB, TOR1A, OBSCN-AS1, LTB4R, KRT8P49, FAM186A, WBP2, SEC14L3, RP11-10G12.2, EIF3EP2, KLHL18, POLR2J4, RP11-630I5.1, DSTNP2, NOS2P3, CNNM3, SEH1L, TPSD1, MTCYBP16, C10orf53, WFDC11, YJEFN3, RP11-506B6.7,
CCDC74BP1, JPT1, GAD2, TTLL11, HNRNPA1P40, TMEM38A, RHCE, RP1-169K13.3, DCAF6, GGT2P, RP4-635A23.4, CECR2, COMMD9, RTEL1-TNFRSF6B, PCDHB1, ESRP2, KIF18B, RBMS1P1, ADORA1, CYP17A1, AC008686.1, BEND2, FOXD4, PNPO, SLC10A3,
IAPP, KLHDC4, MED26, SPG21, C1orf159, ST20, ANKRD61, SLC6A12, FXYD2, ZNF90P1, ECT2L, UBE2L5, FTH1P11, MT3, RP11-592N21.1, KLHL3, DSG3, RGS6, DPH2, RP11-51O6.1, KRT7, TBCCD1, ZNF764, TMIGD2, PDCD6IPP1
